Organism: Homo sapiens
Source: Enrichr library Cancer Cell Line Encyclopedia
Set type: genes highly expressed in a cancer cell line relative to other lines
Resource: https://portals.broadinstitute.org/ccle/home

Genes (189):
ANXA13, SLC26A3, ALPK3, CDH17, ANKS4B, MST1L, PHGR1, IL22RA1, PAX4, CACNA1D, PANK1, POU2AF3, HTR1D, NXPE1, LOC100289255, NDP, POU5F1P3, MS4A8, GRM8, ZNF503-AS1, B3GALT5, LOC146336, SCN11A, NOX1, TLDC2,
LOC285419, OR51E1, TNMD, SLC22A3, LGALS4, LOC100216546, MYO1A, LGR6, LOC100506373, PPP1R14D, MUC3A, LOC100506599, LRRC31, IHH, RNASE7, LOC93432, SI, ZC3H7A, TMEM270, MEP1A, PPP1R36, SNX13, NAT2, RNF186, CXCL11,
FUT2, SULT2B1, LOC441179, PLEKHS1, HNF4G, LOC100132234, CYB5B, SH3BGRL2, FOXA3, CA13, MUC17, TMEM176A, CTTNBP2, HOXA13, KLF3-AS1, USH1C, SACK1B, PSORS1C1, ZDHHC20, OLFM4, DIP2C-AS1, CFTR, GUCY2C, A1CF, LOC100506591,
MIER3, REG4, CFAP92, LOC100506380, PIWIL1, KLHL34, AQP5, CADPS, PLCB3, SGK2, CHDH, NR1I2, SLC6A20, RSPO3, HOTTIP, STX19, SAMD5, LOC100505989, TRIM15, SLC44A4, ATP6V1C2, C15orf62, POF1B, ISX, IL33,
CDX2, PRAP1, FAM131B, KRT20, LINC01558, FAM3D, RNF32, BCO1, FUT6, ERN2, GPA33, SLC17A4, CHP2, NHERF4, TTC39B, CALML4, AOC1, KL, SLC52A3, HSD11B2, CYP3A5, HOXA11-AS, COLCA1, SACK1E, GIPC2,
KCNE3, KDM7A, GGT6, LOC100130428, LRATD1, BTNL8, CLRN3, TMPRSS2, RNF103, MOGAT3, RNF39, BCAS1, PTK6, VIL1, LRRC66, TPRXL, APOBEC1, ADGRF4, CEACAM5, NHLRC2, PLA2R1, C3orf85, CYP2B6, LRRC2, GPR15LG,
GNA14, FABP1, LOC643529, MUC12, LMTK2, IYD, CDX1, C1orf210, SEMG1, ANO9, MYO7B, LOC100652954, ZNF440, COL28A1, B3GAT1-DT, DRD1, TRIM31, VSIG2, CBX3P2, STOX1, MUC20, BCL2L15, LRRC19, EPS8L3, FREM1,
KBTBD12, TMEM176B, BCL2L14, CYP4F12, MUC13, LOC100507283, SLC3A1, NIPAL2, HEPH, SLC35D3, FMO5, LYZ, CNGA1, ATP10B

Set: JHOM2B OVARY
